Gene list: mating projection (GO:0005937)
Species: Saccharomyces cerevisiae
Database: YeastEnrichr library GO Cellular Component 2018
Set type: genes annotated to a Gene Ontology cellular component

Genes (17):
- AFR1 (Afr1p)
- CDC10 (septin CDC10)
- CDC11 (septin CDC11)
- CDC12 (septin CDC12)
- CDC3 (septin CDC3)
- CPP1 (cysteine-rich palmitoylated domain-containing protein CPP1)
- FIG2 (Fig2p)
- GLC7 (type 1 serine/threonine-protein phosphatase catalytic subunit GLC7)
- HBT1 (Hbt1p)
- HUB1 (ubiquitin-like protein HUB1)
- KCH1 (Kch1p)
- NCE102 (Nce102p)
- RVS161 (amphiphysin-like protein RVS161)
- SPH1 (Sph1p)
- STE4 (G protein subunit beta)
- SYP1 (Syp1p)
- YCK2 (serine/threonine protein kinase YCK2)
